Compound: METHYLPHENIDATE HYDROCHLORIDE
Species: Homo sapiens
Database: DGIdb

Targets (44):
- ABCB1 (ATP binding cassette subfamily B member 1): PharmGKB
- ALDH1L1 (aldehyde dehydrogenase 1 family member L1): PharmGKB
- ARHGAP12 (Rho GTPase activating protein 12): PharmGKB
- ARHGEF28 (Rho guanine nucleotide exchange factor 28): PharmGKB
- ARSA (arylsulfatase A): PharmGKB
- BDNF (brain derived neurotrophic factor): PharmGKB
- CDH23 (cadherin related 23): PharmGKB
- CHURC1 (churchill domain containing 1): PharmGKB
- CMTM8 (CKLF like MARVEL transmembrane domain containing 8): PharmGKB
- CORO7 (coronin 7): PharmGKB
- CREBBP (CREB binding lysine acetyltransferase): CIViC
- CYP2D6 (cytochrome P450 family 2 subfamily D member 6 (gene/pseudogene)): NCI
- DRD1 (dopamine receptor D1): PharmGKB
- DRD3 (dopamine receptor D3): PharmGKB
- ELP5 (elongator acetyltransferase complex subunit 5): PharmGKB
- ESYT2 (extended synaptotagmin 2): PharmGKB
- ETFDH (electron transfer flavoprotein dehydrogenase): PharmGKB
- FARP2 (FERM, ARH/RhoGEF and pleckstrin domain protein 2): PharmGKB
- FXR2 (FMR1 autosomal homolog 2): PharmGKB
- GGH (gamma-glutamyl hydrolase): PharmGKB
- GRIN2B (glutamate ionotropic receptor NMDA type subunit 2B): PharmGKB
- HTT (huntingtin): PharmGKB
- MIR4278 (microRNA 4278): PharmGKB
- NFIB (nuclear factor I B): PharmGKB
- OPCML (opioid binding protein/cell adhesion molecule like): PharmGKB
- PDIA2 (protein disulfide isomerase family A member 2): PharmGKB
- PEBP4 (phosphatidylethanolamine binding protein 4): PharmGKB
- PIGM (phosphatidylinositol glycan anchor biosynthesis class M): PharmGKB
- PRL (prolactin): NCI
- PURA (purine rich element binding protein A): PharmGKB
- PYROXD2 (pyridine nucleotide-disulphide oxidoreductase domain 2): PharmGKB
- RRP7A (ribosomal RNA processing 7 homolog A): PharmGKB
- SENP3 (SUMO specific peptidase 3): PharmGKB
- SLC6A2 (solute carrier family 6 member 2): inhibitor; ChEMBL, GuideToPharmacology, TEND, TdgClinicalTrial
- SLC6A3 (solute carrier family 6 member 3): inhibitor; ChEMBL, GuideToPharmacology, NCI, TEND, TTD, TdgClinicalTrial
- SLC6A4 (solute carrier family 6 member 4): TEND, TdgClinicalTrial
- SPSB2 (splA/ryanodine receptor domain and SOCS box containing 2): PharmGKB
- STRBP (spermatid perinuclear RNA binding protein): PharmGKB
- TH (tyrosine hydroxylase): PharmGKB
- TRIB3 (tribbles pseudokinase 3): PharmGKB
- ZDHHC7 (zDHHC palmitoyltransferase 7): PharmGKB
- ZNF134 (zinc finger protein 134): PharmGKB
- ZNF211 (zinc finger protein 211): PharmGKB
- ZNF565 (zinc finger protein 565): PharmGKB
